Organism: Arabidopsis thaliana
Source: Gene Ontology annotations
Aspect: biological process
Evidence codes: IMP mutant phenotype

Genes annotated directly (1):
- AT1G18680 (HNH endonuclease domain-containing protein): involved in, IMP PMID:30301773

GO term: mitochondrial DNA catabolic process
The chemical reactions and pathways resulting in the breakdown of mitochondrial DNA.
Identifier: GO:0032043
Synonyms: mitochondrial DNA breakdown; mitochondrial DNA catabolism; mitochondrial DNA degradation; mtDNA breakdown; mtDNA catabolic process; mtDNA catabolism
Parent terms: is a DNA catabolic process; is a mitochondrial DNA metabolic process
